Organism: Mus musculus
Source: Gene Ontology annotations
Aspect: biological process
Evidence codes: IBA biological aspect of ancestor; IDA direct assay; IEA electronic annotation; IMP mutant phenotype; ISO sequence orthology; ISS sequence or structural similarity

Genes annotated directly (37):
- Cers3: involved in, IDA PMID:22038835; IEA; IBA; ISO
- Sptlc2 (serine palmitoyltransferase, long chain base subunit 2): acts upstream of or within, IMP PMID:16216550; ISO PMID:25691431 | involved in, IBA; ISO
- Sptssa (serine palmitoyltransferase, small subunit A): acts upstream of or within, ISO PMID:25691431 | involved in, IBA; ISO
- Sptssb (serine palmitoyltransferase, small subunit B): acts upstream of or within, IMP PMID:26438849 | involved in, IBA
- Sgms1 (sphingomyelin synthase 1): acts upstream of or within, IMP PMID:25605874; ISO PMID:25605874 | involved in, IBA
- Smpd4 (sphingomyelin phosphodiesterase 4): involved in, IDA PMID:25180167; IBA; ISO
- Alox12b (arachidonate 12-lipoxygenase, 12R type): involved in, IMP PMID:17403930
- Smpd1 (sphingomyelin phosphodiesterase 1, acid lysosomal): acts upstream of or within, ISO | involved in, IDA (part of plasma membrane repair) PMID:35705808; IMP PMID:8706124; ISS; IBA; 2 more
- Degs1 (delta 4-desaturase, sphingolipid 1): acts upstream of or within, IMP PMID:22984457 | involved in, IBA; ISO
- Elovl1 (ELOVL fatty acid elongase 1): involved in, IMP PMID:23689133
- Asah1 (N-acylsphingosine amidohydrolase 1): involved in, ISS; IEA; ISO
- Sgms2 (sphingomyelin synthase 2): acts upstream of or within, IMP PMID:25605874 | involved in, IBA
- Pnpla1 (patatin-like phospholipase domain containing 1): involved in, IMP PMID:27751867; ISO
- Cers5: involved in, IDA PMID:16100120; IDA PMID:17609214; IDA PMID:17977534; IDA PMID:38961186; 3 more
- Cers1: involved in, IDA PMID:16951403; IDA PMID:17977534; IMP PMID:21625621; IDA PMID:26620563; 4 more
- Agk (acylglycerol kinase): acts upstream of or within, IDA PMID:15252046 | involved in, IBA
- P2rx7 (purinergic receptor P2X, ligand-gated ion channel, 7): acts upstream of or within, IDA (occurs in immature alpha-beta T cell) PMID:16325464
- Cyp4f39 (cytochrome P450, family 4, subfamily f, polypeptide 39): involved in, ISO
- Aloxe3 (arachidonate lipoxygenase 3): acts upstream of or within, IMP PMID:22832496 | involved in, IMP PMID:22832496
- Degs1l (delta 4-desaturase, sphingolipid 1 like): involved in, ISO
- Cers2: acts upstream of or within, IDA PMID:15823095 | involved in, IMP PMID:19801672; IDA PMID:26620563; IMP PMID:38961186; IEA; 2 more
- Tlcd3b (TLC domain containing 3B): acts upstream of or within, IDA PMID:23275342 | involved in, IBA
- Degs2 (delta 4-desaturase, sphingolipid 2): involved in, IBA | acts upstream of or within, IDA PMID:16571104
- Gba1 (glucosylceramidase beta 1): involved in, IEA; ISO
- Cers6: acts upstream of or within, IDA PMID:15823095 | involved in, IMP PMID:23760501; IDA PMID:26620563; IEA; IBA; 1 more
- Fa2h (fatty acid 2-hydroxylase): involved in, IMP PMID:22517924; ISS; IBA; IEA; 1 more
- Asah2 (N-acylsphingosine amidohydrolase 2): involved in, IMP PMID:21613224; ISS; ISO; IEA
- Smpd5 (sphingomyelin phosphodiesterase 5): involved in, IDA PMID:21183079
- Samd8 (sterile alpha motif domain containing 8): acts upstream of or within, IDA PMID:25605874; IMP PMID:25605874; IDA PMID:25667419; IMP PMID:25667419 | involved in, ISS; IBA; IEA; ISO
- P2rx1 (purinergic receptor P2X, ligand-gated ion channel, 1): acts upstream of or within, IDA (occurs in immature alpha-beta T cell) PMID:16325464
- Gm6993 (predicted gene 6993): involved in, IBA; ISO
- Mecr (mitochondrial trans-2-enoyl-CoA reductase): acts upstream of, ISS; ISO
- Smpd2 (sphingomyelin phosphodiesterase 2, neutral): involved in, IBA; ISO; IEA
- Sptlc1 (serine palmitoyltransferase, long chain base subunit 1): acts upstream of or within, IMP PMID:16216550; ISO PMID:25691431 | involved in, IBA; ISO
- Sptlc3 (serine palmitoyltransferase, long chain base subunit 3): involved in, IBA
- Kdsr (3-ketodihydrosphingosine reductase): involved in, IEA; ISO
- Cers4: acts upstream of or within, IDA PMID:12912983; IDA PMID:15823095 | involved in, IEA; IBA; ISO

Genes annotated directly: acts upstream of or within, ISO (7):
- Prf1 (perforin 1 (pore forming protein))
- Casp7 (caspase 7)
- Gzmc (granzyme C)
- Ace2 (angiotensin converting enzyme 2)
- Casp1 (caspase 1)
- Gzmb (granzyme B)
- Gsdmd (gasdermin D)

Further genes annotated to more specific terms (23):
- Gal3st1 (galactose-3-O-sulfotransferase 1)
- St3gal3 (ST3 beta-galactoside alpha-2,3-sialyltransferase 3)
- St8sia4 (ST8 alpha-N-acetyl-neuraminide alpha-2,8-sialyltransferase 4)
- Ugt8a (UDP galactosyltransferase 8A)
- B3galt4 (UDP-Gal:betaGlcNAc beta 1,3-galactosyltransferase, polypeptide 4)
- St6galnac6 (ST6 (alpha-N-acetyl-neuraminyl-2,3-beta-galactosyl-1,3)-N-acetylgalactosaminide alpha-2,6-sialyltransferase 6)
- St8sia6 (ST8 alpha-N-acetyl-neuraminide alpha-2,8-sialyltransferase 6)
- B4galt6 (UDP-Gal:betaGlcNAc beta 1,4-galactosyltransferase, polypeptide 6)
- St6galnac5 (ST6 (alpha-N-acetyl-neuraminyl-2,3-beta-galactosyl-1,3)-N-acetylgalactosaminide alpha-2,6-sialyltransferase 5)
- St3gal2 (ST3 beta-galactoside alpha-2,3-sialyltransferase 2)
- Ugcg
- B4galt5 (UDP-Gal:betaGlcNAc beta 1,4-galactosyltransferase, polypeptide 5)
- B4galt3 (UDP-Gal:betaGlcNAc beta 1,4-galactosyltransferase, polypeptide 3)
- St8sia3 (ST8 alpha-N-acetyl-neuraminide alpha-2,8-sialyltransferase 3)
- St6galnac1 (ST6 (alpha-N-acetyl-neuraminyl-2,3-beta-galactosyl-1,3)-N-acetylgalactosaminide alpha-2,6-sialyltransferase 1)
- St8sia2 (ST8 alpha-N-acetyl-neuraminide alpha-2,8-sialyltransferase 2)
- St6galnac3 (ST6 (alpha-N-acetyl-neuraminyl-2,3-beta-galactosyl-1,3)-N-acetylgalactosaminide alpha-2,6-sialyltransferase 3)
- B4galt4 (UDP-Gal:betaGlcNAc beta 1,4-galactosyltransferase, polypeptide 4)
- St6galnac4 (ST6 (alpha-N-acetyl-neuraminyl-2,3-beta-galactosyl-1,3)-N-acetylgalactosaminide alpha-2,6-sialyltransferase 4)
- B3galt2 (UDP-Gal:betaGlcNAc beta 1,3-galactosyltransferase, polypeptide 2)
- B4galnt1 (beta-1,4-N-acetyl-galactosaminyl transferase 1)
- St3gal1 (ST3 beta-galactoside alpha-2,3-sialyltransferase 1)
- B3galt1 (UDP-Gal:betaGlcNAc beta 1,3-galactosyltransferase, polypeptide 1)

GO term: ceramide biosynthetic process
The chemical reactions and pathways resulting in the formation of ceramides, any N-acylated sphingoid.
Identifier: GO:0046513
Synonyms: ceramide anabolism; ceramide biosynthesis; ceramide formation; ceramide synthesis
Parent terms: is a ceramide metabolic process; is a sphingolipid biosynthetic process
Child terms with annotated genes: lactosylceramide biosynthetic process (2); ganglioside biosynthetic process (16); glucosylceramide biosynthetic process (2); galactosylceramide biosynthetic process (6); omega-hydroxyceramide biosynthetic process (1)
